# brassinolide synthase activity

Organism: Arabidopsis thaliana
Source: Gene Ontology annotations
Aspect: molecular function
Evidence codes: EXP inferred from experiment; IEA electronic annotation; IMP mutant phenotype

Catalysis of the reaction: castasterone + O2 + reduced [NADPH--hemoprotein reductase] = brassinolide + H+ + H2O + oxidized [NADPH--hemoprotein reductase]. Broad specificity for several brassinosteroids, including castasterone, teasterone, and typhasterol.

Genes annotated directly (1):
- BR6OX2 (brassinosteroid-6-oxidase 2): enables, EXP PMID:15710611; EXP PMID:16024588; EXP PMID:18685225; IMP PMID:27455172; 1 more

Identifier: GO:0102734
Parent terms: is a oxidoreductase activity, acting on paired donors, with incorporation or reduction of molecular oxygen, reduced flavin or flavoprotein as one donor, and incorporation of one atom of oxygen
